# tubulin binding

Organism: Mus musculus
Source: Gene Ontology annotations
Aspect: molecular function
Further genes annotated only to more specific terms: 325
Evidence codes: IBA biological aspect of ancestor; IDA direct assay; IEA electronic annotation; IPI physical interaction; ISO sequence orthology; ISS sequence or structural similarity

Binding to monomeric or multimeric forms of tubulin, including microtubules.

Genes annotated directly (28):
- Fyn (Fyn proto-oncogene, Src family tyrosine kinase): enables, IDA PMID:11826099
- Tppp2 (tubulin polymerization-promoting protein family member 2): enables, IEA; IBA; ISO
- Eml1 (echinoderm microtubule associated protein like 1): enables, ISS; IEA; ISO
- Clip1 (CAP-GLY domain containing linker protein 1): enables, ISS; ISO
- Eml2 (echinoderm microtubule associated protein like 2): enables, ISS; IEA; ISO
- Map1s (microtubule-associated protein 1S): enables, IDA PMID:16297881; IEA; ISO
- Stmn1 (stathmin 1): enables, ISO; IBA; IEA
- Ppp1r42 (protein phosphatase 1, regulatory subunit 42): enables, IDA PMID:19886865
- Sgip1 (SH3-domain GRB2-like (endophilin) interacting protein 1): enables, IPI with UniProtKB:P02554 PMID:17626015; ISO
- Gja1 (gap junction protein, alpha 1): enables, ISS; IEA; ISO
- Birc5 (baculoviral IAP repeat-containing 5): enables, ISS; ISO
- Cpap (centrosome assembly and centriole elongation protein): enables, IBA; IEA; ISO
- Tpgs1 (tubulin polyglutamylase complex subunit 1): enables, IDA PMID:17360631
- Agbl4 (ATP/GTP binding protein-like 4): enables, IDA PMID:21074048; IBA
- Agbl1 (ATP/GTP binding protein-like 1): enables, IDA PMID:21074048; IBA
- Agbl5 (ATP/GTP binding protein-like 5): enables, IDA PMID:21074048; IBA
- Unc5c (unc-5 netrin receptor C): enables, IPI with Tubb3 PMID:28483977; IEA; ISO
- Ncald (neurocalcin delta): enables, IBA; IEA; ISO
- Strbp (spermatid perinuclear RNA binding protein): enables, IDA PMID:9674995
- Map1a (microtubule-associated protein 1 A): enables, IDA (occurs in forebrain) PMID:26609151
- Agtpbp1 (ATP/GTP binding protein 1): enables, IDA PMID:21074048; IBA
- Hdgfl3 (HDGF like 3): enables, IDA PMID:19237540
- Ttll6 (tubulin tyrosine ligase-like family, member 6): enables, IDA PMID:21074048; IBA
- Map7d3 (MAP7 domain containing 3): enables, ISS; ISO
- Padi6 (peptidyl arginine deiminase, type VI): enables, IDA PMID:21147087
- Ttll4 (tubulin tyrosine ligase-like family, member 4): enables, IDA PMID:21074048; IBA
- Kif14 (kinesin family member 14): enables, IDA PMID:24949858
- Numa1 (nuclear mitotic apparatus protein 1): enables, ISO; ISS; IEA

Genes annotated directly: enables, IEA; ISO (12):
- Atf5 (activating transcription factor 5)
- Cdk5rap2 (CDK5 regulatory subunit associated protein 2)
- Cep135 (centrosomal protein 135)
- Dag1 (dystroglycan 1)
- Dctn1 (dynactin 1)
- Lrrk2 (leucine-rich repeat kinase 2)
- Nefl (neurofilament, light polypeptide)
- Phf6 (PHD finger protein 6)
- Prkn (parkin RBR E3 ubiquitin protein ligase)
- Prnp (prion protein)
- Prune1 (prune exopolyphosphatase)
- Rps3 (ribosomal protein S3)

Genes annotated directly: enables, IBA (14):
- Stmn4 (stathmin-like 4)
- Ttll2 (tubulin tyrosine ligase-like family, member 2)
- Stmn2 (stathmin-like 2)
- Agbl3 (ATP/GTP binding protein-like 3)
- Stmn3 (stathmin-like 3)
- Ttll11 (tubulin tyrosine ligase-like family, member 11)
- Stmnd1 (stathmin domain containing 1)
- Ttll9 (tubulin tyrosine ligase-like family, member 9)
- Ttll13 (tubulin tyrosine ligase-like family, member 13)
- Ttll5 (tubulin tyrosine ligase-like family, member 5)
- Ttll1 (tubulin tyrosine ligase-like 1)
- Agbl2 (ATP/GTP binding protein-like 2)
- Ttll7 (tubulin tyrosine ligase-like family, member 7)
- Tbca (tubulin cofactor A)

Genes annotated directly: enables, ISO (9):
Bccip, Klc1, Ift54, Tpr, Map1lc3b, Dyrk1a, Hdgf, Snca, Nlrp5

Genes annotated directly: enables, IEA; ISS; IBA; ISO (4):
Tppp Tppp3 Rita1 Ift81

Genes annotated directly: enables, IEA (7):
- Map2 (microtubule-associated protein 2)
- Ckap5 (cytoskeleton associated protein 5)
- Cacybp (calcyclin binding protein)
- Mapt (microtubule-associated protein tau)
- Map4 (microtubule-associated protein 4)
- Tbcc (tubulin-specific chaperone C)
- Clasp1 (CLIP associating protein 1)

Identifier: GO:0015631
Parent terms: is a cytoskeletal protein binding
Child terms with annotated genes: microtubule binding (285); alpha-tubulin binding (46); gamma-tubulin binding (34); beta-tubulin binding (45)
